Organism: Aspergillus nidulans FGSC A4
Source: Gene Ontology annotations
Aspect: biological process
Evidence codes: IEA electronic annotation

Genes annotated directly (1):
- ANIA_02238 (putative DnaJ domain protein Psi): involved in, IEA

GO term: detection of misfolded protein
The series of events in which a misfolded protein stimulus is received and converted into a molecular signal.
Identifier: GO:0002236
Parent terms: is a detection of chemical stimulus; is a response to misfolded protein
